Organism: Homo sapiens
Source: MSigDB 2026.2.Hs, Human Phenotype Ontology

Members (8):
- FADD (Fas associated via death domain)
- ABCB4 (ATP binding cassette subfamily B member 4)
- ATP8B1 (ATPase phospholipid transporting 8B1)
- SLC25A13 (solute carrier family 25 member 13)
- ABCB11 (ATP binding cassette subfamily B member 11)
- MED12 (mediator complex subunit 12)
- WAS (WASP actin nucleation promoting factor)
- FOCAD (focadhesin)

Gene list: HP_PORTAL_INFLAMMATION
Portal inflammation. Infiltration of portal fields by inflammatory cells. [PMID:16939061, PMID:19142989]
Exact source: HP:0033196
